Organism: Mus musculus
Source: RegNetwork

Targets (4):
- Gad1 (glutamate decarboxylase 1)
- Gata2 (GATA binding protein 2)
- Nkx2-9 (NK2 homeobox 9)
- Sim1 (single-minded family bHLH transcription factor 1)

Regulator: Nhlh1 (nescient helix loop helix 1)
